calcinosis
Homo sapiens, Harmonizome dataset DISEASES Text-mining Gene-Disease Association Evidence Scores

A calcium metabolism disease that is the result of the formation of calcium deposits in any soft tissue. (Human Disease Ontology, DOID_182)

Set type: disease
Association: gene-disease associations from automated text-mining of biomedical literature
Measurement: association by text-mining

Genes (188):
CLDN16, GALNT3, CLCN5, PTH, AGXT, FGF23, CLDN19, SAMD9, COL6A1, GRHPR, ATP6V1B1, KL, KCNJ1, MGAM, CLCNKB, ALPL, SLC12A1, ALPG, ALPP, SLC34A3, FAM20A, OCRL, CASR, SPP1, SAMD9L,
CENPB, EMP1, SLC12A3, ATP6V0A4, PHEX, SLC26A1, AHSG, TRPM6, ENPP1, CYP24A1, CALCA, CENPS, MGP, FXYD2, CLDN10, SLC34A1, SLC4A1, GALNT8, FGF1, RGL2, MORC3, REN, TPPP2, CSN1S1, ALB,
LRP2, SLC26A3, ATP13A4, CLCN4, TMTC1, MEPE, CYP27B1, TRPV5, GALNT13, BGLAP, CYP26C1, IGF1, EGF, KCNJ12, OSGEP, SLC13A1, ABCC6, GALNT15, CNNM2, GPI, TRIM24, ANXA7, EFL1, CLEC2A, FURIN,
CA2, B2M, CHPF, BSND, IBSP, SRA1, SPARC, GALNT12, HSD11B2, CLCN3, FBN1, DNAH8, HARS1, SPTA1, FGF14, SLC25A20, UMOD, POMC, GNAS, PIK3C2A, CUBN, CLCNKA, CLDN14, INS, USB1,
TRIM21, DMP1, TARS2, VDR, SACK1H, CDK5R1, RUNX2, BHLHE22, ANXA2, BMP2, TOP1, WRNIP1, FAH, CENPC, GOT1, ATP11A, FBLL1, NUCLEOLIN, ACE, CLDN8, AGAP2, APRT, RREB1, GOT2, CENPE,
BIN3, WRN, HPRT1, CRP, CLDN18, FGF20, HTR1F, BCKDHA, ADD3, UBTF, GDF6, SLC22A6, FAM20C, HRC, SDF4, SIX6, P2RX4, RRM2B, SLC26A6, ATP12A, ATP4A, SNRNP70, SPTAN1, S100G, INSC,
TNFRSF11B, SLC22A12, SFTPA1, CYP26A1, DKK1, PROC, AKAP13, WNT10A, KRT10, SLC29A1, CD79B, PROS1, NCOA1, PTH1R, MRAP, NPSR1, TALDO1, IGFBP3, SIX2, GADD45G, COL2A1, NBL1, AQP2, GDNF, COMP,
SOST, PHB2, SI, PDLIM1, PPP3CA, CD6, IGFBP2, PLAT, ENAM, BMP4, TRPV6, CYCS, ALPI
